microRNA set: ZNF566
Species: Homo sapiens
Database: miEAA, miRTarBase mature

microRNAs (125):
hsa-miR-4465 hsa-miR-548ar-3p hsa-miR-7703 hsa-miR-874-3p hsa-miR-218-5p hsa-miR-548ae-3p hsa-miR-523-5p hsa-let-7d-5p hsa-miR-126-5p hsa-miR-498-5p hsa-miR-526a-5p hsa-miR-3614-3p hsa-miR-1976 hsa-miR-3162-5p hsa-miR-216b-5p hsa-miR-6516-5p hsa-let-7a-5p hsa-miR-330-3p hsa-miR-6884-5p hsa-miR-1827 hsa-miR-198 hsa-miR-548f-3p hsa-let-7c-5p hsa-miR-455-3p hsa-miR-26b-5p
hsa-miR-3929 hsa-miR-374b-5p hsa-miR-33a-3p hsa-miR-4739 hsa-miR-3125 hsa-miR-518f-5p hsa-miR-6747-3p hsa-miR-4279 hsa-miR-4793-3p hsa-miR-1247-3p hsa-miR-4753-3p hsa-miR-361-3p hsa-miR-519c-5p hsa-miR-518d-5p hsa-miR-6878-5p hsa-miR-202-3p hsa-miR-548aq-3p hsa-miR-1306-5p hsa-miR-25-5p hsa-miR-944 hsa-miR-4477a hsa-miR-5690 hsa-miR-4722-5p hsa-miR-7160-5p hsa-miR-6859-5p
hsa-miR-4478 hsa-miR-4772-3p hsa-miR-323a-3p hsa-miR-548am-3p hsa-let-7g-5p hsa-miR-576-3p hsa-miR-615-3p hsa-miR-483-3p hsa-let-7f-5p hsa-let-7b-5p hsa-miR-519a-5p hsa-miR-548a-3p hsa-miR-548x-3p hsa-miR-548j-3p hsa-let-7e-5p hsa-miR-519b-5p hsa-miR-1321 hsa-miR-4695-3p hsa-miR-374a-5p hsa-miR-24-3p hsa-miR-548av-3p hsa-miR-20a-3p hsa-miR-4678 hsa-miR-4635 hsa-miR-5581-5p
hsa-miR-890 hsa-miR-1304-3p hsa-miR-520g-5p hsa-miR-548aj-3p hsa-let-7i-5p hsa-miR-4756-5p hsa-miR-4768-3p hsa-miR-1297 hsa-miR-6777-3p hsa-miR-6727-3p hsa-miR-98-5p hsa-miR-548e-3p hsa-miR-636 hsa-miR-4722-3p hsa-miR-4485-5p hsa-miR-4530 hsa-miR-3157-3p hsa-miR-524-5p hsa-miR-518e-5p hsa-miR-4458 hsa-miR-520c-5p hsa-miR-3916 hsa-miR-4500 hsa-miR-4422 hsa-miR-6890-3p
hsa-miR-522-5p hsa-miR-3662 hsa-miR-877-5p hsa-miR-4649-3p hsa-miR-4284 hsa-miR-940 hsa-miR-485-5p hsa-miR-6809-3p hsa-miR-6893-5p hsa-miR-548ah-3p hsa-miR-5186 hsa-miR-4297 hsa-miR-665 hsa-miR-331-5p hsa-miR-520d-5p hsa-miR-660-3p hsa-miR-6808-5p hsa-miR-4290 hsa-miR-6787-3p hsa-miR-338-3p hsa-miR-548az-3p hsa-miR-8057 hsa-miR-26a-5p hsa-miR-6760-5p hsa-miR-6736-3p
